Set: Scleroderma
Species: Homo sapiens
Database: Harmonizome dataset DISEASES Text-mining Gene-Disease Association Evidence Scores 2025
Description: A rheumatic disease and collagen disease that involves the abnormal growth of connective tissue, which supports the skin and internal organs. (Human Disease Ontology, DOID_419)
Set type: disease
Association: gene-disease associations from automated text-mining of biomedical literature
Measurement: association by text-mining

Genes (1497):
TGFB1, SNRNP70, EXOSC10, TRIM21, IL6, CENPB, CD4, TNF, CCN2, IFNG, IL1B, EDN1, IL17A, IL4, CRP, IL13, TSSK1B, IL10, CD8A, FN1, GIT2, RO60, IL1A, TNFSF13B, FBL,
CCL2, IFIH1, IFNA1, CXCL8, IRF5, COL1A1, SSB, PRTN3, SMAD3, COL1A2, SMAD2, IL2, HLA-DRB1, ACE, MORC3, NPPB, EDNRA, STAT4, TRIM33, CD19, FOXP3, TOP1, CXCL10, BMPR2, CD34,
CCL18, MMP1, TOP1MT, UBTF, CENPA, FBN1, ICAM1, VWF, PDE5A, IL22, ALB, STAT3, MUC1, PTPN22, IL33, TLR7, SFTPD, MPO, IL5, CKMT2, CKM, CKMT1B, CKB, PF4, TLR4,
TLR9, VCAM1, ATP4A, PTPRC, ATP12A, IL18, TIMP1, CD40LG, BANK1, TGFBR1, CD40, EXOSC9, CENPS, ELN, HARS1, PECAM1, SELE, IFNB1, CXCR3, TGFB2, CSF2, MMP9, AKT1, FOSL2, CD28,
AGT, HLA-DQA1, CTLA4, BLK, STAT1, COL3A1, TNFAIP3, TNIP1, POSTN, TGFB3, HLA-DQB1, CD86, CD80, OXCT1, CXCL9, MMP3, MUC5B, NFKB1, EDNRB, TNFRSF25, FAM167A, CCL5, SERPINE1, C3, FGF2,
GAPDH, FGF7, CD27, ENG, TBX21, LPAR1, TLR2, APOH, SMAD7, IRF7, JAK1, FCGR3B, TLR3, FCGR3A, CD163, ADAMTS13, REN, PDGFRB, CTNNB1, POLR3A, IFNAR1, HARS2, PPARG, TLR8, CSF3,
CCL3, MTOR, ITGAM, AGTR1, CXCR5, THY1, CXCL12, CCR6, CXCL13, THBS1, PIK3CD, CD68, PXDN, CDH5, CENPC, EGF, FGF9, IL9, PIK3CG, PIK3CB, FGF6, INS, PXDNL, NUP210, GPT,
FGF10, CXCR4, FGF22, FGF18, CXCL11, CAV1, FGF17, SPP1, FGF16, FGF20, COL18A1, FGF5, TGFBR2, TYK2, FGF4, SRC, FGF3, TNFSF4, RNPC3, PIK3CA, FGF8, HIF1A, IL7, MMP2, MX1,
MYD88, CCRL2, MMP12, NT5C1A, SMAD4, NLRP3, JUN, PSIP1, PLG, ITGAX, IFI44, IFNA2, IL6R, JAK2, CASP1, F3, HLA-DPB1, ENPP2, ACTB, IRAK1, PLD4, HLA-B, HGF, S100A4, CCL4,
IL15, SIGLEC1, IL17F, TSLP, DNASE1L3, IL1R1, CCR2, THBD, IL31, CD69, ICOS, PIK3C2A, DCN, TPO, SELP, PDGFRA, SAE1, CCR7, MAPK3, MRC1, KDR, IFI44L, GZMB, CXCL1, IL4R,
CD38, TARS3, CX3CL1, SELL, IRF8, STAT6, FASLG, PTGIR, IL23R, PDGFB, TNFRSF10A, COMP, HP, FCGR2A, OSM, PRF1, IL2RA, CD274, TG, MMP7, IL7R, HMGCR, IFNA17, CD44, NOX4,
RPP25, NOS3, TNPO3, NLRC4, SP100, TARS1, CHI3L1, IDO1, TP53, LSM2, TARS2, LOX, PTX3, GATA3, ITGAL, LGALS3, MIF, F2, PCNA, HMGB1, CCL20, RHOA, IGF1, HLA-DQA2, IL17RA,
IL11, CR2, HLA-A, ABL1, CD247, TNFSF11, PPBP, CCR5, WRN, TNFRSF1A, TRAF6, TNFRSF13C, NCAM1, CCL11, RPP38, IFNA4, FAS, ADIPOQ, CAMP, IRF3, JAK3, KIT, NT5E, BCL2, SFTPC,
IFNA8, IFNA6, IFNA10, IFNA7, IFNA21, IFNA5, IFNA13, IFNA14, CX3CR1, IFNA16, CCL21, AARS1, AGBL2, AIRE, IL1RN, FCGR2B, STAT5B, DKK1, IFNK, CD1D, CCL17, IL33R, AARS2, CSF1, CCL19,
C4A, IRF4, ACE2, MYH14, IFIT1, IL3, GDF15, CD276, STAT5A, HLA-C, PDCD1, COL17A1, IL13RA1, TIMP2, FLT1, ELANE, SYK, ENO1, LEP, CD1C, CGAS, CDH1, SERPINH1, CASP3, IL12RB2,
PTH, EGFR, GDF2, WDR11, CCL7, CHD3, SNAI1, CD5, FOS, RSAD2, ACTA2, PSORS1C1, IFI16, CD226, CDH11, SDC1, CXCL5, RETNLB, PXK, FGF13, LOC102723996, IRF1, NLRP1, RUVBL1, ITGB1,
TRIM24, PTGS2, KLRB1, ADAM17, COL5A2, LYN, TAC1, LOXL2, ACVRL1, PADI4, MMP13, IFI27, SERPINA1, FLI1, CXCL2, MAF, CD70, PIK3C3, CLEC4C, B2M, HLA-DPA1, SIRT1, TNFRSF13B, DSG3, BTK,
DNMT1, CCL24, PLOD2, CD22, MYC, ARG1, BCR, SOCS1, EGR1, MCAM, ANGPT2, TEK, LTA, BGN, IL26, CTSS, ACKR2, SPARC, IDO2, SELPLG, ADAM12, HMOX1, TGM2, DLAT, KCNK3,
RXFP1, AIM2, CCL22, TLR5, CCR3, IL21R, ISG15, SOCS3, CHD4, TNFRSF10B, PLAU, STAT2, ANXA5, RORC, OCA2, CCR1, LMNA, ITGAV, HLA-G, TNFSF12, ITGB2, SCARB1, SMAD6, IFNL1, SEPSECS,
HDAC9, HLA-DRB5, EP300, VTN, DSG1, IARS2, IGFBP5, NFKBIA, H2BC21, FLG2, FLG, H3C12, GPT2, SFRP4, TOR1A, SCARB2, CYBB, ANGPT1, TSHR, BMP7, ALDH7A1, EIF2AK4, AGER, AHR, MMP8,
CD36, ETS1, H3C13, LCK, LPAR3, H3-5, H3-4, CTSG, IL3RA, SFTPA2, IFNE, NOD2, BCL6, TNFRSF4, PDE4A, IL1RAP, OSMR, PTEN, CCN3, H3-3B, SMAD9, PDGFA, XYLT1, S100A7, APOE,
CMA1, WNT10B, CD55, POMC, ACKR4, ESR1, CTSK, TBX4, ENTPD1, F2R, PRSS23, COL5A1, TNFRSF1B, SPI1, IL25, GZMA, IRAK4, IL12RB1, DPP4, CD46, MFAP5, HLA-DRA, PRL, MSR1, VCAN,
CDH17, TOLLIP, ITGB3, AGBL3, IFNAR2, TERT, ACAN, CD74, CCL8, IARS1, DST, KNG1, IL16, IL32, BPIFA2, S100A9, NOS2, GREM1, CCR10, ICOSLG, CHIT1, LPAR6, TSPAN4, RETN, IRF9,
TNFRSF8, P4HA2, KCNA5, NOTCH4, CD52, IL23A, FCGR1A, LTBP1, DNAL1, TNFRSF11B, MOG, CCL13, IL13RA2, TBK1, ACTA1, IL6ST, PLAUR, LTF, NGF, IL31RA, RAG2, CCN1, CD83, P4HA1, TLR1,
EPO, CXCR2, MAVS, TNFAIP6, RTEL1, PGF, GSK3B, CFH, ADCY4, NELFCD, ZMPSTE24, IL38, MLN, IFIT3, SFRP1, TREX1, SNRPC, OAS1, CD24, CCN4, SNRPD1, LEMD3, ATP8B4, COL4A1, C4B,
REL, MYOCD, ROCK2, IL37, CREB1, GSDMA, NOX1, BMP2, CTHRC1, CSF1R, HSPG2, NRP1, VIP, CSK, JAG1, TNFSF15, TPH1, PLAT, AREG, WIF1, TGFA, PARN, TSSK2, TAGLN, BMP4,
IFNGR1, IFI6, KITLG, NPPA, PRDM1, MUSK, MME, SIRT3, CASP8, CXCL16, ITGA4, GLB1, LPAR2, MBP, AGTR2, CD1E, THBS2, KLF4, CD1B, H2AC18, H2AC20, HDAC1, CCL23, HBEGF, PTK2,
LY6E, LPAR4, SERPINF2, S100A12, SCGB1A1, HSP90AA1, CDH2, CD9, RAG1, FOXO3, VCL, ITGAE, CD1A, CCND1, IL18R1, APLN, MAPK8, PF4V1, DNMT3A, LPAR5, IL2RB, SHH, MMP10, TGFBR3, NOTCH1,
SNAI2, HSPA4, WNT5A, TIMP3, IKBKE, SRF, GLI1, KLRK1, VEGFC, HSP90AB1, CDKN2A, BCL2L1, CD2, SFRP2, ERVW-1, TNFSF10, PROM1, GSDMD, AIF1, MECP2, SPTAN1, LCN2, MMP14, ANPEP, LTBR,
SNRPA, IFNL2, BAX, PDCD1LG2, PLA2R1, LGALS9, CYP3A4, FSTL1, MAP3K7, BCL2L11, ADA, UBE2L3, CCL27, HAVCR2, PTGDR2, APOA1, LUM, OAS2, ATG5, ICAM2, IL24, RUNX2, USP18, EDN3, PRKCD,
RARRES2, TRAT1, COL8A1, PPARA, OAS3, CD59, COIL, CD63, EDA, NAMPT, DGKE, LGALS9C, DNAH8, RALGAPA1, EDN2, SMAD5, CA6, B3GAT1, IL19, ARG2, LAG3, BGLAP, S1PR1, STING1, FLT4,
ERV3-1, ECM1, TFRC, LOC102723407, CD81, IL1R2, LBR, MB, MRTFA, DDX6, IL17C, CISH, ANXA2, TTR, NVL, EIF2AK2, IL17B, SERPINF1, KLRD1, ADAM10, CD180, FOXO1, LGALS9B, GDPD1, PPIG,
NFE2L2, CST3, ADM, RUNX1, RELA, SOD2, FGF1, TNFRSF17, WNT1, MEFV, LYVE1, ITGA2, PLD3, PADI2, SMURF2, EPAS1, AICDA, PTGIS, KLF5, RLN2, ZAP70, MBL2, LY96, RPP40, CXCR6,
PRKACA, ERVFRD-1, GDPD3, IFIT2, THPO, NOTCH3, PRKACB, PI3, NAB1, TNFRSF18, PRKACG, COL12A1, APCS, LIF, IL2RG, RUNX3, ERBB2, FCN1, TGFBI, SEMA7A, IKBKB, GSDMB, LOXL1, CALR, PDPN,
C5AR1, CXCR1, ATP13A3, NID1, CCL26, PTPN11, TAB1, SEMA4A, SPON1, VEGFD, CLEC16A, BIRC5, HOXD13, CD47, ZEB1, EZH2, CDC42, TTN, TLR6, DNMT3B, KIR3DL1, GLI2, SH2B3, VGLL3, SAMHD1,
C5, FCAR, ATF3, IGFBP3, IFNLR1, CD72, MLNR, IL34, CFD, KDM6B, WNT3A, IFITM1, SAA1, TRPV1, TNFRSF12A, HDAC2, IL18BP, FPR2, ITGA2B, S100A6, SEMA3A, TBL1X, CFB, IL17RC, FABP4,
DICER1, ROCK1, NTRK1, KL, POLR1A, TWIST1, COL4A3, NOTCH2, DEFB4A, FBN2, TNFRSF6B, GPX3, S100A8, TNFSF14, IL21, CDKN1A, RPS6KB1, SERPING1, DLST, MMP28, TNFRSF14, CD79A, GAD2, FPR1, ESM1,
KAT2B, CXCL3, ADAR, FAM13A, SST, TNNI3, CD93, HSPD1, BRD4, SNRPD3, NFATC1, COL11A1, KRT14, FBLN5, CCL1, SAA2, EOMES, KLF2, ACKR1, CYCS, ARRB2, LTBP4, CHUK, APLNR, GP1BA,
SEMA3E, TXN, TNNT2, IQCJ-SCHIP1, SCHIP1, TRAF3, TRAF1, HAS2, HNRNPC, MAPK1, PRKDC, HSPB3, SNRPB, MC1R, WNT2, PDGFC, OASL, CEBPB, CEACAM5, LOXL4, COL4A2, CFHR1, SDC4, COL10A1, MAP2K1,
TMEM11, IL10RB, FGFR1, MSN, SLC15A4, IL22RA1, ILK, IKZF3, MERTK, GRB2, HLA-E, TNFRSF9, THBS4, SFTPA1, TET2, CP, ZNRD2, CFHR3, IGF2, AOC3, CHIA, CA2, HNF4A, PTPN2, XIAP,
TIGIT, IL36RN, CCK, AGO2, DHX58, GRN, BMP1, FCGRT, XDH, COL6A3, GCG, ATM, PDZK1IP1, DROSHA, MSTN, XYLT2, SLAMF1, EIF2AK3, RNASEH2B, TLR10, LDLR, FYN, IFNGR2, CD58, BTNL2,
HDAC4, BATF, RNASE3, C1S, CCR8, DLL4, TJP1, COL23A1, MAPK14, JUND, GPX2, FRZB, FGF23, IL10RA, SERPINC1, TET1, RIPK1, KLRG1, C1R, GPX7, CTSB, DPT, A2M, GPX8, PSMB8,
RELB, TPMT, INPP5D, IKZF1, GZMK, ERAP1, SMURF1, GPX5, IL17D, SPHK1, NKG7, CD209, IL17RB, IGF1R, GPX6, ASPN, PI16, MS4A4A, SNRPN, TNFSF8, PLCL1, KRT5, IFNL3, FURIN, LRP5,
MYOM2, NR3C1, HAMP, FSTL3, ITK, ACVR1, AXIN2, ADCY5, IGFBP7, UNC93B1, C3AR1, ARNT, ANXA1, PPARGC1A, PTCH1, CALM3, PLCL2, IL36R, IKBKG, RNASEH2C, COL7A1, CRLF2, SLC29A3, RHOB, TNFSF13,
SOX2, CCN5, AQP5, CALML5, NR4A1, MX2, GAST, ID1, APP, RPP30, CCR9, HNRNPDL, BECN1, SLC2A1, FMOD, YAP1, ABCA3, COL22A1, PSD3, FLT3, DNASE2, CASP9, HPRT1, H4C6, PARP1,
CFP, CENPF, SUMO1, IFI35, ARRB1, ANKRD55, IL9R, CD3D, RUVBL2, HSPA5, CD7, SP1, SLAMF7, NUMA1, PPARD, SOX9, H4C7, GBP1, NFATC2, SDC2, NOS1, RNASE2, CTSL, SRY, KRT1,
KRT15, CD84, ADCY8, BST2, CXCL6, XBP1, HSPA1B, TIMP4, BAMBI, PXN, INSR, LEF1, DHFR, IRAK3, DUSP1, KRT10, DGKQ, HRH2, DNASE1, BICD2, PSMB9, CLU, ITGA5, COL14A1, TNIP2,
S1PR5, EGR2, NGFR, ATG7, LILRA4, FCER1G, PLXND1, EFNB2, COL4A4, PLCG2, SOST, SPN, IVL, TAB2, F8, IGFBP1, COL15A1, ADRB1, CALML6, CALML4, ADAMTS4, SLPI, FLT3LG, ZBTB7B, CALML3,
SRSF6, ADAM8, NCR2, COL6A1, SOX17, GPATCH2L, ERN1, GNLY, RXFP4, ANXA11, BDNF, RGCC, ALK, ACVR2A, CYP19A1, MET, NLRP10, FBLN1, VIM, PDHX, CD33, LILRB2, ACP5, FADD, CST4,
MBD4, IRGM, AXIN1, VAV1, ECE1, MAPK13, BACH2, ZEB2, F11R, P4HB, KIR2DL1, GBP2, SRP54, EPRS1, TNXB, HDAC3, HDAC6, CTSD, ATG16L1, BSG, FMO1, SFTPB, GHRL, SPIB, H1-0,
ITGB6, FYRD1, LOXL3, RBPJ, CFI, SPDL1, MAPK11, POTEF, TIRAP, CD200, HTR2B, CMPK2, GREM2, ACVR1B, BMP6, CDK2, PRKG1, PTGER4, PHGDH, EBF1, EZR, DKC1, BPI, KIR2DL4, ITGB5,
ATF6, CYP2D6, FST, EGFL7, PHRF1, PCSK5, LRRC32, PDGFD, TIE1, IL18RAP, DUOX1, COL13A1, ACVR2B, UCHL1, CYP2C9, SIRPA, CLEC7A, TYR, NCF1, MYB, MGP, PLSCR1, CFL1, APOB, SOX5,
FOSL1, S1PR2, IL27RA, KCNA3, COL6A5, INSM2, KLF10, SIGIRR, FCN3, TRIM45, PAX5, FKBP1A, NCR3, PYHIN1, ORMDL3, ABCA1, PTGES, PARP9, MTHFR, FGR, BLNK, ADORA2A, BMP10, NOD1, KEAP1,
ID3, CEACAM8, TAB3, ALPL, AXL, DBT, TRPV4, HSPA1A, JAM3, MFAP2, TREM1, PTK2B, DHFR2, KRT17, GJA1, ITGA1, KRT19, LAMP1, KLRC1, NUCLEOLIN, RNASEH2A, CFLAR, LRBA, CNR2, CENPI,
IRAK2, CXCL14, SEMA4D, OCLN, KRAS, CTF1, POU5F1, BRAF, SLIT3, COL2A1, MMEL1, SPPL2C, HDAC5, MPPE1, SAA4, ITGA9, TCF7, MAPK12, NPY, TRADD, IGFBP4, DMD, DKK2, ALCAM, DSG2,
PLEKHM3, CIITA, SAA2-SAA4, ADCY9, AGO1, TANK, MCL1, HRAS, TMPRSS2, SERPINB3, ADIPOR1, MS4A1, CBLN2, MZB1, NCR1, LYZ, LGALS7, LGALS7B, ESR2, BMPR1B, SLC6A4, HDAC7, STUB1, GIT1, ZFYVE9,
STAC, NAALADL1, IRF2, TOR1B, TYRP1, LTB, WDFY4, AHSG, MDM2, PTP4A1, XPO5, ENO2, ENHO, LTB4R, S1PR3, PROC, TCIM, DEFA1B, EXOC2, ZUP1, CCL25, RASAL1, PYCARD, ECE2, DDR1,
AFP, CENPO, TMSB4X, TET3, YY1, DSP, XAF1, CREBBP, GALNT3, CD3G, IMPDH2, FCER1A, DDAH1, MADCAM1, MICB, ADORA2B, OTUD6B, IFITM3, ITGB8, MFGE8, UBASH3A, HLA-DQB2, LRP2, TYROBP, PTS,
SMAD1, LGI1, GZMH, SLIT2, CASP5, CYP27B1, PLIN1, MAG, TRPM3, ETV2, WNT4, IGFBP2, TRIB3, TSG101, DPP9, CTCF, CD248, JAG2, PTPRN, CD3E, HNRNPA2B1, LRP1, RNASET2, CYTH2, LTA4H,
PKM, MMACHC, LPP, CENPE, FAP, CMKLR1, SERPINB2, NLRP12, VEGFB, STN1, ACKR3, LILRB1, CFTR, IL27, FUT4, EPSTI1, COL8A2, TRPC6, BMPR1A, CDHR5, HSPB1, EBI3
